molybdopterin-synthase sulfurtransferase activity
Caenorhabditis elegans, Gene Ontology annotations

Catalysis of the reaction: [Molybdopterin-synthase sulfur-carrier protein]-Gly-Gly-AMP + [cysteine desulfurase]-S-sulfanyl-L-cysteine = AMP [molybdopterin-synthase sulfur-carrier protein]-Gly-NH-CH(2)-C(O)SH + cysteine desulfurase.

Identifier: GO:0061604
Parent terms: is a sulfurtransferase activity
Aspect: molecular function
Evidence codes: IEA electronic annotation; ISS sequence or structural similarity

Genes annotated directly (1):
- moc-3 (Molybdopterin-synthase sulfurtransferase): enables, IEA; ISS
